Curated Gene Ontology annotations of one organism
Evidence codes: ISS sequence or structural similarity

protein-containing complex binding (molecular function, GO:0044877)
- P19374 (Histone H2B): enables, ISS (has input NuA4 histone acetyltransferase complex)

skeletal muscle satellite cell migration (biological process, GO:1902766)
- I7KTB3 (Rho1): involved in, ISS

wound healing, spreading of cells (biological process, GO:0044319)
- I7KTB3: involved in, ISS

Organism: Platynereis dumerilii
